GO term: mannosyl-oligosaccharide 1,6-alpha-mannosidase activity
Species: Mus musculus
Database: Gene Ontology annotations
Description: Catalysis of the hydrolysis of the alpha-(1->6) bonds of alpha-D-mannose residues in mannosyl-oligosaccharide.
Identifier: GO:0052767
Synonyms: 1,6-alpha-mannosyl-oligosaccharide alpha-D-mannohydrolase activity; alpha-1,6-mannosyl-oligosaccharide alpha-D-mannohydrolase activity
Parent terms: is a mannosyl-oligosaccharide mannosidase activity
Aspect: molecular function
Evidence codes: IEA electronic annotation; ISO sequence orthology

Genes annotated directly (1):
- Man2b2 (mannosidase 2, alpha B2): enables, IEA; ISO
